# autosomal dominant nonsyndromic deafness 89

Organism: Drosophila melanogaster
Source: Alliance of Genome Resources disease annotations
Evidence codes: IEA electronic annotation

An autosomal dominant nonsyndromic deafness that has material basis in heterozygous mutation in the ATOH1 gene on chromosome 4q22.

Associated genes (1):
- amos (absent MD neurons and olfactory sensilla): implicated via orthology, IEA based on ATOH1 (Hsa)

Identifier: DOID:0070612
Synonyms: ATOH1-RELATED CONDITION; Deafness, autosomal dominant 89; DFNA89; HEARING LOSS, AUTOSOMAL DOMINANT 89
Parent terms: is a autosomal dominant nonsyndromic deafness
